microRNA set: TMEFF2
Species: Homo sapiens
Database: miEAA, miRTarBase mature

microRNAs (17):
hsa-miR-124-3p hsa-miR-204-5p hsa-miR-211-5p hsa-miR-335-5p hsa-miR-4252 hsa-miR-4446-5p hsa-miR-4691-3p hsa-miR-4755-5p hsa-miR-4780 hsa-miR-494-3p hsa-miR-5006-3p hsa-miR-623 hsa-miR-6512-3p hsa-miR-6720-5p hsa-miR-6780b-3p hsa-miR-6849-3p hsa-miR-7106-3p
